Organism: Aspergillus nidulans FGSC A4
Source: Gene Ontology annotations
Aspect: biological process
Evidence codes: IEA electronic annotation

Genes annotated directly (2):
- ANIA_05815 (aurora family serine/threonine-protein kinase): involved in, IEA
- cdcA (phosphoprotein phosphatase CDC14): involved in, IEA

GO term: positive regulation of mitotic sister chromatid biorientation
Any process that activates or increases the frequency, rate or extent of mitotic sister chromatid biorientation, the mitotic cell cycle process in which sister chromatids establish stable, end-on attachments to the plus ends of microtubules emanating from opposite spindle poles, oriented such that separation can proceed.
Identifier: GO:0140429
Parent terms: is a response to mitotic cell cycle spindle assembly checkpoint signaling; is a repair of mitotic kinetochore microtubule attachment defect; is a positive regulation of attachment of mitotic spindle microtubules to kinetochore
Regulates: positively regulates mitotic sister chromatid biorientation
